cardiomyopathy
Homo sapiens, PTMsigDB

Category: disease-associated sites curated by PhosphoSitePlus

Proteins with sites that go up (6):
- BECN1 (beclin 1): T108 up; PMID 24141421
- DNM1L (dynamin 1L): S616 up; PMID 27739424
- GSK3B (glycogen synthase kinase 3 beta): S9 up; S389 up; PMID 34948382
- HDAC5 (histone deacetylase 5): S279 up; PMID 20716686
- RYR2 (ryanodine receptor 2): S2814 up; PMID 22511749
- SDHA (succinate dehydrogenase complex flavoprotein subunit A): K179-ac up

Proteins with sites that go down (5):
- MYL12B (myosin light chain 12B): S20 down; PMID 23213108
- MYBPC3 (myosin binding protein C3): S133 down; S275 down; S284 down; S304 down; PMID 23277198, 20850451, 23213108
- TNNI3 (troponin I3, cardiac type): S23 down; S24 down; PMID 23213108
- ATP2A2 (ATPase sarcoplasmic/endoplasmic reticulum Ca2+ transporting 2): K585-sm down; K480-sm down
- LMNA (lamin A/C): K201-sm down

Proteins with sites that go both ways (2):
- SCN5A (sodium voltage-gated channel alpha subunit 5): S571 up; S516 down; K1479-ac up; PMID 30385719, 25815641
- TTN (titin): S11878 up; S4010 down; S4099 down; PMID 23213108
